Organism: Rattus norvegicus
Source: Gene Ontology annotations
Aspect: biological process
Evidence codes: ISO sequence orthology

Genes annotated directly: acts upstream of or within, ISO (6):
Ncoa3, Med1, Areg, Phb2, Wnt5a, Tgfb1

GO term: mammary gland branching involved in thelarche
The process in which the branching structure of the mammary gland duct is generated and organized during the period of sexual maturity in mammals. The mammary gland is a large compound sebaceous gland that in female mammals is modified to secrete milk.
Identifier: GO:0060744
Parent terms: is a branching involved in mammary gland duct morphogenesis; part of thelarche
